Organism: Homo sapiens
Source: miEAA, GO Annotations indirect mature

microRNAs (18):
- hsa-miR-15a-3p
- hsa-miR-1827
- hsa-miR-1911-3p
- hsa-miR-1972
- hsa-miR-219b-3p
- hsa-miR-302f
- hsa-miR-4649-3p
- hsa-miR-4722-5p
- hsa-miR-4768-3p
- hsa-miR-485-5p
- hsa-miR-665
- hsa-miR-6746-5p
- hsa-miR-6771-5p
- hsa-miR-6808-5p
- hsa-miR-6884-5p
- hsa-miR-6893-5p
- hsa-miR-7160-5p
- hsa-miR-940

microRNA set: transcription elongation by RNA polymerase I (GO:0006362)
